# Natural killer cell, Blood, Leukemia

Organism: Homo sapiens
Source: CellMarker 2.0
Tissue: Blood
Condition: Leukemia

Marker genes (3):
- CD69 (CD69 molecule): experiment (PMID 33278564)
- NKG7 (natural killer cell granule protein 7): experiment (PMID 32907628)
- ZNF683 (zinc finger protein 683): experiment (PMID 33278564)

Cell Ontology: CL:0000623
Papers: Natural display of nuclear-encoded RNA on the cell surface and its impact on cell interaction. Genome biology 2020 (PMID 32907628) | Single-Cell Transcriptomic Analysis Reveals BCMA CAR-T Cell Dynamics in a Patient with Refractory Primary Plasma Cell Leukemia. Molecular therapy : the journal of the American Society of Gene Therapy 2020 (PMID 33278564)
